Organism: Sus scrofa
Source: Gene Ontology annotations
Aspect: molecular function
Evidence codes: IBA biological aspect of ancestor; IEA electronic annotation

Genes annotated directly (1):
- PPOX: enables, IEA; IBA

GO term: protoporphyrinogen oxidase activity, oxygen as acceptor
Catalysis of the reaction: 3 O2 + protoporphyrinogen IX = 3 H2O2 + protoporphyrin IX.
Identifier: GO:0004729
Synonyms: oxygen-dependent protoporphyrinogen oxidase activity
Parent terms: is a oxidoreductase activity, acting on the CH-CH group of donors, oxygen as acceptor; is a protoporphyrinogen oxidase activity
